# NRF1 (nuclear respiratory factor 1) (part 2 of 6)

Organism: Homo sapiens
Source: UniBind robust binding sites
Method: ChIP-seq peaks with a well-placed motif match, within 1000 bases of a transcription start site; from most of the collection's experiments

Genes with a site, most supported first, continued:
NT5C, ENSG00000279035, SUMO2, NUP85, MIF4GD, MIF4GD-DT, SLC25A19, GRB2, MIR3678, CASKIN2, TSEN54, LLGL2, H3-3B, UNK, MIR4738, WBP2, TRIM47, MRPL38, ACOX1, TEN1, TEN1-CDK3, SRP68, EXOC7, UBALD2, PRPSAP1,
RHBDF2, SNHG16, AC015802.4, JMJD6, METTL23, MFSD11, SRSF2, MIR636, SEC14L1, TNRC6C, BIRC5, ENSG00000267676, SOCS3, SOCS3-DT, PGS1, CYTH1, USP36, CANT1, ENGASE, GAA, EIF4A3, ENSG00000279259, RNF213, ENDOV, RNF213-AS1,
AC120024.1, CEP131, TEPSIN, NDUFAF8, BAHCC1, ACTG1, FAAP100, NPLOC4, TSPAN10, HGS, ARL16, AC139530.1, ENSG00000262660, MRPL12, SLC25A10, MCRIP1, P4HB, ARHGDIA, ANAPC11, ALYREF, SIRT7, MAFG, MILIP, ASPSCR1, LRRC45,
CENPX, DCXR, DCXR-DT, FASN, CYBC1, AC132938.6, NARF, NARF-AS2, WDR45B, ENSG00000279613, RAB40B, ENSG00000289945, FN3K, TBCD, USP14, THOC1, ENSG00000263884, CLUL1, TYMS, ENSG00000176912, AP001178.1, YES1, AP000894.4, SMCHD1, CBX3P2,
MYL12A, AP005329.3, TGIF1, ENSG00000177337, ZBTB14, RAB12, MTCL1, ANKRD12, NDUFV2-AS1, TWSG1, TWSG1-DT, AP001033.3, RALBP1, NAPG, CHMP1B, MPPE1, AP001269.4, AFG3L2, PRELID3A, PSMG2, CEP76, PTPN2, SEH1L, CEP192, ENSG00000266969,
ROCK1, ESCO1, MIB1, RBBP8, AC090912.1, MIR4741, NPC1, SS18, TAF4B, ENSG00000265888, DSC2, DSG2, RNF125, ENSG00000263917, GAREM1, LOC112268208, ZNF397, ZSCAN30, ZNF271P, AC011815.1, ZNF396, INO80C, ENSG00000267140, ENSG00000289891, GALNT1,
RMP24, ENSG00000278986, ELP2, SLC39A6, ENSG00000288917, TPGS2, KIAA1328, PIK3C3, EPG5, PSTPIP2, KATNAL2, HDHD2, SMAD7, DYM, C18orf32, AC100778.3, MIR1539, ACAA2, ENSG00000267322, SCARNA17, ENSG00000252139, MBD1, CXXC1, SMAD4, ENSG00000289868,
MEX3C, MBD2, POLI, ENSG00000277324, C18orf54, STARD6, TXNL1, MALT1, MALT1-AS1, LMAN1, ZCCHC2, PHLPP1, VPS4B, TMX3, RTTN, LOC105372180, TIMM21, FBXO15, CYB5A, CNDP2, PTGR3, ZNF236, ZNF236-DT, SLC66A2, TXNL4A,
RBFA, AC090360.1, MIER2, SHC2, MADCAM1, TPGS1, ENSG00000266933, CDC34, BSG, ENSG00000267751, POLRMT, RNF126, AC004156.1, FSTL3, PTBP1, WDR18, TMEM259, RNU6-2, ABCA7, ARHGAP45, POLR2E, GPX4, ATP5F1D, CIRBP, CIRBP-AS1,
FAM174C, NDUFS7, DAZAP1, RPS15, REEP6, PCSK4, MBD3, UQCR11, ENSG00000267059, ATP8B3, KLF16, ADAT3, SCAMP4, CSNK1G2, MKNK2, IZUMO4, MOB3A, AP3D1, DOT1L, PLEKHJ1, SF3A2, MIR6789, OAZ1, ENSG00000273734, LINGO3,
SPPL2B, LSM7, TIMM13, SGTA, THOP1, ZNF554, ZNF57, GNA11, NFIC, DOHH, FZR1, MFSD12, AC005786.2, CACTIN, APBA3, MRPL54, EEF2, PIAS4, MAP2K2, SIRT6, ANKRD24, MPND, SH3GL1, UHRF1, PTPRS,
SAFB2, SAFB, RPL36, CATSPERD, LONP1, DUS3L, NDUFA11, VMAC, ENSG00000267314, ENSG00000267740, RANBP3, RANBP3-DT, ENSG00000284490, GTF2F1, ENSG00000214347, ARHGEF18, ENSG00000267852, PEX11G, MCOLN1, CAMSAP3, STXBP2, AC008763.1, TRAPPC5, MAP2K7, AC010336.1,
CTXN1, ENSG00000269139, TIMM44, AC010336.8, ELAVL1, ENSG00000289255, HNRNPM, ENSG00000279827, ZNF414, ZNF558, MBD3L1, AC008734.2, ZNF699, ZNF559, ZNF559-ZNF177, ENSG00000196605, PIN1, PIN1-DT, SHFL, PPAN, PPAN-P2RY11, DNMT1, MRPL4, ICAM5, ENSG00000167807,
FDX2, RAVER1, AC114271.1, CDC37, MIR1181, KEAP1, ATG4D, KRI1, CDKN2D, SLC44A2, ILF3, ILF3-DT, YIPF2, TIMM29, SMARCA4, SPC24, PLPPR2, ZNF653, ENSG00000267477, ELOF1, ZNF700, ENSG00000267179, ZNF709, ENSG00000269755, ZNF791,
ZNF490, DHPS, ENSG00000285589, TNPO2, RNASEH2A, MAST1, RAD23A, NFIX, STX10, IER2, YJU2B, MRI1, BRME1, CC2D1A, RFX1, AC022098.4, MIR1199, ENSG00000141858, ASF1B, ADGRL1-AS1, ADGRE5, DDX39A, DNAJB1, TECR, MIR639,
NDUFB7, ADGRE3, ZNF333, HACL2, AC005785.1, AKAP8, RAB8A, FAM32A, AP1M1, AC020911.3, EPS15L1, ENSG00000289330, CHERP, AC008764.6, MED26, ENSG00000141979, TMEM38A, SMIM7, ENSG00000268790, SIN3B, MYO9B, HAUS8, OCEL1, NR2F6, ANKLE1,
MRPL34, GTPBP3, MVB12A, AC010319.3, PGLS, PGLS-DT, COLGALT1, FCHO1, JAK3, RPL18A, CCDC124, ARRDC2, MAST3, JUND, MIR3188, LSM4, PGPEP1, SSBP4, ELL, FKBP8, KXD1, UBA52, REX1BD, KLHL26, CRTC1,
UPF1, SUGP2, ARMC6, ENSG00000064489, RFXANK, ENSG00000213999, BORCS8, NR2C2AP, GATAD2A, ATP13A1, ZNF14, ENSG00000266904, ZNF56P, ZNF43, LINC00662, LINC02987, UQCRFS1, UQCRFS1-DT, POP4, C19orf12, ENSG00000289030, URI1, PDCD5, ANKRD27, RGS9BP,
RHPN2, GPATCH1, ENSG00000289378, CEBPA, CEBPA-DT, PDCD2L, UBA2, LOC124904695, ZNF181, AC020910.5, ZNF30, ENSG00000270876, LSR, ENSG00000288942, COX6B1, IGFLR1, U2AF1L4, ENSG00000188223, PSENEN, ENSG00000267120, LIN37, APLP1, NFKBID, ENSG00000280194, WDR62,
THAP8, TBCB, POLR2I, ENSG00000279504, CAPNS1, ZNF146, ZNF565, ZFP14, ZFP82, ZNF566, ZNF566-AS1, AC092295.1, ZNF260, ZNF529, ZNF529-AS1, ZNF461, ZNF567, ENSG00000225975, ZNF790, ZNF420, AC010632.1, ZNF585A, ZNF585B, ZNF527, ZNF540,
ZNF571, ZFP30, ZNF781, ZNF607, ENSG00000267552, SIPA1L3, WDR87, C19orf33, AC005625.1, TSLIG3C, MAP4K1, EIF3K, ACTN4, HNRNPL, SARS2, MRPS12, RPS16, TIMM50, EID2B, AC011500.3, EID2, FBL, PSMC4, ZNF546, AKT2,
PLD3, C19orf47, SERTAD1, AC010271.2, SERTAD3, SERTAD3-AS1, COQ8B, EGLN2, HNRNPUL1, CCDC97, LOC105372401, B9D2, TMEM91, EXOSC5, BCKDHA, ZNF574, ENSG00000289115, DEDD2, ZNF526, ERF, ENSG00000268643, CIC, PAFAH1B3, PRR19, MEGF8,
ZNF575, XRCC1, PINLYP, L34079.3, ZNF576, IRGQ, SRRM5, ZNF428, SMG9, ENSG00000267173, ZNF285, ZNF180, PVR, APOC1, CLPTM1, AC011481.1, CLASRP, PPP1R37, ENSG00000267348, TRAPPC6A, BLOC1S3, ERCC2, FOSB, OPA3, QPCTL,
SNRPD2, ENSG00000279407, FBXO46, SIX5, ENSG00000267395, SYMPK, MYPOP, CCDC61, PPP5C, PNMA8A, CALM3, PPP5D1P, DACT3, DACT3-AS1, STRN4, FKRP, ARHGAP35, NPAS1, SAE1, INAFM1, DHX34, ENSG00000288827, KPTN, ENSG00000268061, NAPA,
BICRA, BICRA-AS2, NOP53, SELENOW, PLA2G4C, LIG1, ZSWIM9, AC011466.1, ODAD1, SYNGR4, TMEM143, CYTH2, LOC105372430, LMTK3, SULT2B1, SPHK2, RPL18, DBP, FTL, GYS1, SNRNP70, PPFIA3, C19orf73, PIH1D1, ALDH16A1,
RPL13A, SCAF1, BCL2L12, IRF3, AP2A1, MED25, TBC1D17, AKT1S1, IL4I1, ATF5, NUP62, VRK3, ZNF473, KCNC3, NR1H2, POLD1, GARIN5A, EMC10, JOSD2, CTU1, ETFB, AC008750.5, ENSG00000268889, ZNF175, ENSG00000289967,
ENSG00000269388, LINC01530, ZNF615, ZNF614, ZNF432, AC011468.5, PPP2R1A, ZNF766, ZNF528, ZNF528-AS1, ZNF701, LOC137778871, ZNF83, LOC122539214, ZNF611, ZNF160, ZNF347, ZNF525, ZNF765, ZNF761, TPM3P9, DNAAF3, LOC124904795, PPP6R1, BRSK1,
KMT5C, AC020922.4, UBE2S, ZNF628, ENSG00000269859, ZNF524, FIZ1, ZNF865, ZNF784, CCDC106, U2AF2, ZNF787, ZNF444, ZSCAN5A, ZSCAN5A-AS1, AC006116.9, ZNF542P, ZNF582, ZNF582-DT, ZNF583, ZNF71, ZIM2-AS1, ZNF547, TRAPPC2B, ENSG00000268133,
ZNF548, ENSG00000269533, ZNF550, ZNF551, ENSG00000269026, ZNF552, ZNF329, LOC124904784, ZNF8-ERVK3-1, ZNF8-DT, ZNF8, ERVK3-1, ZNF497, ENSG00000252211, ENSG00000268230, ENSG00000269054, ZNF837, RPS5, MIR4754, ZNF324B, ZNF324, ZBTB45, TRIM28, RN7SL525P, CHMP2A,
UBE2M, ENSG00000267858, MZF1, RPL23AP79, SH3YL1, ACP1, TMEM18, TMEM18-DT, EIPR1, TRAPPC12, ADI1, LOC124907725, RNF144A, ID2, ID2-AS1, ITGB1BP1, CPSF3, TAF1B, GRHL1, LOC105373422, RRM2, ODC1, ENSG00000257135, PDIA6, ROCK2,
E2F6, TRIB2, AC009486.2, VSNL1, SMC6, GEN1, RDH14, LINC01376, MIR4757, TTC32, ENSG00000271991, WDR35, WDR35-DT, LAPTM4A, ENSG00000223734, SDC1, PUM2, HS1BP3, UBXN2A, FAM228B, PFN4, ENSG00000276087, CENPO, PTRHD1, EFR3B,
ENSG00000289567, DTNB, ASXL2, RAB10, SELENOI, ADGRF3, SLC35F6, MAPRE3, TMEM214, PREB, GTF3C2, GTF3C2-AS2, EIF2B4, SNX17, PPM1G, NRBP1, IFT172, SUPT7L, SLC4A1AP, BABAM2, RBKS, PPP1CB, LOC100505774, TRMT61B, WDR43,
LCLAT1, EHD3, DPY30, ENSG00000288937, SPAST, BIRC6, TTC27, ENSG00000119812, HEATR5B, GPATCH11, SULT6B1, CEBPZOS, CDC42EP3, RMDN2, LINC02613, HNRNPLL, SRSF7, GEMIN6, SOS1, MAP4K3, MAP4K3-DT, EML4, COX7A2L, AC010883.3, C1GALT1C1L,
PPM1B, ENSG00000273106, ENSG00000285542, PREPL, CAMKMT, PRKCE, EPAS1, RHOQ, ATP6V1E2, PIGF, CRIPT, SOCS5, ENSG00000222005, TTC7A, MCFD2, EPCAM, MSH2, MSH6, FOXN2, LOC105374593, PPP1R21, ENSG00000272663, CHAC2, ACYP2, ENSG00000289065,
CIMIP6, SPTBN1, RPS27A, CLHC1, CFAP36, PPP4R3B-DT, PPP4R3B, FANCL, AC007250.1, ENSG00000233723, REL, REL-DT, AHSA2P, USP34, USP34-DT, LOC107985767, ENSG00000289855, FAM161A, ENSG00000289247, OTX1, PELI1, AFTPH, ENSG00000260101, SLC1A4, RAB1A,
LOC105369167, ETAA1, LINC01829, PNO1, DNAAF10, PPP3R1, AC017083.1, APLF, FBXO48, GFPT1, NFU1, GMCL1, PCBP1, PCBP1-AS1, C2orf42, TIA1, PCYOX1, SNRPG, ZNF638, SMYD5, PRADC1, CCT7, EGR4, ALMS1, ENSG00000285068,
DUSP11, DGUOK, MTHFD2, AC073263.2, DCTN1, MOGS, AC005041.5, MRPL53, PCGF1, DQX1, DOK1, HK2, HK2-DT, POLE4, GCFC2, AC005034.6, CTNNA2, ENSG00000229385, TCF7L1, TGOLN2, ENSG00000290110, RETSAT, ELMOD3, SH2D6, AC062037.3,
MAT2A, PARTICL, TMEM150A, USP39, POLR1A, PTCD3, IMMT, AC009309.1, KDM3A, CHMP3, KRCC1, EIF2AK3, RPIA, ZNF514, ZNF2, ENSG00000289685, STARD7, ENSG00000204685, TMEM127, CIAO1, SNRNP200, NCAPH, KANSL3, CNNM4, CNNM3,
ENSG00000289135, ANKRD39, COX5B, ACTR1B, LOC124900516, TMEM131, INPP4A, TSGA10, AC079447.1, C2orf15, LIPT1, ENSG00000273155, MITD1, MRPL30, TXNDC9, REV1, PDCL3, TBC1D8, TBC1D8-AS1, CNOT11, RNF149, MIR5696, SLC67A2, TMEM182, LOC124900520,
MRPS9, MRPS9-AS2, FHL2, UXS1, LIMS1, GCC2-AS1, RANBP2, BUB1, LOC105373554, BCL2L11, ANAPC1, ZC3H8, TTL, CKAP2L, SLC35F5, ACTR3, AC110769.2, ACTR3-AS1, DDX18, CCDC93, ENSG00000279227, INSIG2, ENSG00000226856, DBI, C2orf76,
PTPN4, GLI2, CLASP1, NIFK-AS1, MAP3K2, MAP3K2-DT, IWS1, WDR33, SMPD4, MZT2B, VMA22, IMP4, PTPN18, FAM168B, PLEKHB2, SMPD4BP, MZT2A, MGAT5, CCNT2, ENSG00000224043, UBXN4, MCM6, DARS1, DARS1-AS1, CXCR4,
QTMAN, ORC4, MBD5, EPC2, MMADHC, MMADHC-DT, RIF1, ARL5A, FMNL2, ARL6IP6, PRPF40A, NR4A2, GPD2, TANC1, WDSUB1, CERS6, PHOSPHO2, CFAP210, ENSG00000213160, SSB, METTL5, SP5, LINC01124, ERICH2, ENSG00000234350,
SLC25A12, HAT1, METAP1D, OLA1, ATP5MC3, MTX2, HNRNPA3, AC079305.3, MIR4444-1, NFE2L2, AC079305.1, IFT70A, OSBPL6, PLEKHA3, CWC22, ITPRID2, ENSG00000260742, DUSP19, ZC3H15, FAM171B, GULP1, WDR75, ENSG00000288866, ASNSD1, ASDURF,
ENSG00000286165, OSGEPL1, OSGEPL1-AS1, PMS1, ORMDL1, NEMP2, NEMP2-DT, STAT1, NABP1, ENSG00000288900, SLC39A10, CCDC150, ENSG00000282836, PGAP1, SF3B1, COQ10B, HSPE1, HSPD1, HSPE1-MOB4, MOB4, MARS2, FTCDNL1, C2orf69, LOC101927687, CLK1,
TMEM237, AC007279.2, AC069148.1, AC064836.3, BMPR2, ENSG00000289490, FAM117B, CARF, WDR12, NBEAL1, ABI2, AC080075.1, FASTKD2, MDH1B, CREB1, ENSG00000223725, METTL21A, PIKFYVE, MAP2, KANSL1L, AC006994.2, IKZF2, AC079610.1, BARD1, SNHG31,
MREG, XRCC5, RPL37A, RPL37A-DT, ARPC2, AAMP, PNKD, CTDSP1, AC021016.3, USP37, CNOT9, BCS1L, ZNF142, TTLL4, NHEJ1, CNPPD1, RETREG2, ZFAND2B, ABCB6, ANKZF1, ATG9A, DNAJB2, MIR153-1, CHPF, TMEM198,
STK11IP, SLC4A3, LOC124908064, FARSB, MRPL44, CUL3, RHBDD1, ENSG00000290086, MFF, MFF-DT, CAB39, ITM2C, AC009407.1, LINC00471, PTMA, COPS7B, PDE6D, EIF4E2, TIGD1, MIR5001, GIGYF2, ATG16L1, DGKD, AC013726.1, AGAP1,
DRC11, ILKAP, PER2, ENSG00000283635, IFT54, HDAC4, HDAC4-AS1, CAPN10, CAPN10-DT, PPP1R7, PASK, HDLBP, SEPTIN2, FARP2, STK25, ENSG00000289555, ATG4B, THAP4, DTYMK, ING5, D2HGDH, AC114730.1, C20orf96, NRSN2, TRIB3,
TBC1D20, CSNK2A1, FAM110A, RAD21L1, SDCBP2, SDCBP2-AS1, FKBP1A, ENSG00000274322, MIR6869, NOP56, MIR1292, IDH3B, ENSG00000228293, PTPRA, DDRGK1, DNAAF9, ATRN, CDC25B, CENPB, AP5S1, MAVS, RNF24, PCNA, CDS2, CRLS1,
MCM8-AS1, TMX4, ENSG00000229766, ENSG00000182621, MKKS, JAG1, BTBD3, TASP1, ESF1, NDUFAF5, KIF16B, SNRPB2, AL034428.1, DSTN, RRBP1, OVOL2, KAT14, PET117, RBBP9, SEC23B, CFAP61, CRNKL1, RALGAPA2, LINC01431, GZF1,
NAPB, ENTPD6, PYGB, ABHD12, GINS1, NANP, ZNF337-AS1, ENSG00000226465, HM13, MCTS2, TPX2, ENSG00000289492, TTLL9, PDRG1, POFUT1, PLAGL2, NOL4L, SNTA1, CBFA2T2, E2F1, ZNF341, LOC124904890, EIF2S2, AHCY, ITCH,
ENSG00000289720, DYNLRB1, PIGU, MYH7B, GSS, TRPC4AP, EDEM2, ENSG00000235214, EIF6, UQCC1, GDF5, CEP250, MIR1289-1, ERGIC3, SPAG4, CPNE1, RBM12, ROMO1, NFS1, PHF20, SCAND1, EPB41L1, DLGAP4, TGIF2, TGIF2-RAB5IF,
RAB5IF, NDRG3, DSN1, MTCL2, SAMHD1, TTI1, RPRD1B, RALGAPB, TOP1, PLCG1, PLCG1-AS1, ZHX3, CHD6, SRSF6, ENSG00000288000, L3MBTL1, OSER1, OSER1-DT, FITM2, TTPAL, PABPC1L, TOMM34, SYS1, SYS1-DBNDD2, DBNDD2,
PIGT, PCIF1, AL162458.1, ZNF335, NCOA5, ELMO2, ZNF334, PREX1, ARFGEF2, CSE1L, CSE1L-DT, DDX27, ZNFX1, ZFAS1, SNORD12C, ENSG00000277830, ENSG00000274760, B4GALT5, SPATA2, UBE2V1, PEDS1-UBE2V1, PEDS1, CEBPB-AS1, PARD6B, MIMS2,
AURKA, CSTF1, RAE1, VAPB, GNAS, NELFCD, ENSG00000285091, PRELID3B, FAM217B, PPP1R3D, TAF4, LOC105372705, LSM14B, ENSG00000289236, PSMA7, SS18L1, MTG2, ENSG00000289537, ADRM1, LAMA5, RPS21, RPS21-DT, SLCO4A1, AL357033.1, MRGBP,
TCFL5, DIDO1, GID8, ENSG00000272259, YTHDF1, NKAIN4, ARFGAP1, PPDPF, FNDC11, GMEB2, MHENCR, ARFRP1, ZGPAT, ENSG00000273154, SLC2A4RG, TPD52L2, ENSG00000268858, ENSG00000290226, DNAJC5, UCKL1, PRPF6, OPRL1, RGS19, MRPL39, ATP5PF,
GABPA, HEMK2, RWDD2B, USP16, AF129075.2, CCT8, ENSG00000156273, SOD1, ENSG00000234509, SCAF4, MIS18A, CFAP298, CFAP298-TCP10L, IFNAR1, ENSG00000289238, IFNGR2, GART, SON, DONSON, ENSG00000237945, ATP5PO, SLC5A3, MRPS6, ENSG00000272657, SETD4,
ENSG00000236677, CBR1, ENSG00000289001, MORC3, AP000692.2, CHAF1B, HLCS, TTC3, PIGP, VPS26C, AP001412.1, ETS2, PSMG1, HMGN1, GET1, GET1-SH3BGR, LCA5L, SH3BGR, C2CD2, ZBTB21, ZNF295-AS1, ABCG1, RNA5SP492, WDR4, NDUFV3,
PDXK, CSTB, RRP1, AGPAT3, CFAP410, AP001062.2, UBE2G2, ENSG00000236519, SUMO3, PTTG1IP, ENSG00000289009, ADARB1, POFUT2, ENSG00000223768, COL18A1, SLC19A1, ENSG00000288885, LSS, MCM3AP-AS1, MCM3AP, YBEY, C21orf58, PCNT, DIP2A, ENSG00000289421,
PRMT2, BCL2L13, ATP6V1E1, MICAL3, PEX26, AC016027.1, ENSG00000288683, AC004471.1, DGCR2, ESS2, ENSG00000260924, ENSG00000289481, CLTCL1, ENSG00000287146, HIRA, MRPL40, GNB1L, RTL10, ENSG00000289960, TXNRD2, ARVCF, TANGO2, TRMT2A, RANBP1, ZNF74,
KLHL22, SNAP29, PI4KA, CRKL, LZTR1, AC002470.1, THAP7, THAP7-AS1, YDJC, SDF2L1, LOC107985532, MIR301B, ENSG00000284630, YPEL1, PPM1F, ENSG00000224086, ENSG00000286129, GNAZ, RSPH14, RAB36, BCR, BCRP8, GUSBP11, ENSG00000290440, SPECC1L,
ENSG00000215464, SPECC1L-ADORA2A, SNRPD3, GUCD1, GGT1, SGSM1, KIAA1671, CRYBB2P1, ASPHD2, HPS4, SRRD, MIAT, ENSG00000226912, PITPNB, TTC28-AS1, ENSG00000277460, KREMEN1, RHBDD3, EWSR1, THOC5, ZMAT5, UQCR10, AC004882.3, CASTOR1, SLC35E4,
DUSP18, PATZ1, ENSG00000213888, DRG1, EIF4ENIF1, AL096701.4, SFI1, PISD, PRR14L, DEPDC5, ENSG00000285404, YWHAH, ENSG00000230866, RTCB, FBXO7, RASD2, TXN2, EIF3D, IFT27, PDXP-DT, PDXP, LGALS1, GCAT, ANKRD54, EIF3L,
POLR2F, C22orf23, POLR2F-AS1, MAFF, TMEM184B, KDELR3, CBY1, FAM227A, JOSD1, NPTXR, CBX6, CBX7, RPL3, SNORD43, SYNGR1, TAB1, MIEF1, TNRC6B, ENSG00000261202, SGSM3, RBX1, TEF, ACO2, TOB2, ENSG00000289841,
POLR3H, DESI1, XRCC6, SNU13, C22orf46P, LINC01315, ARFGAP3, TTLL1, MCAT, TTLL12, PNPLA3, SAMM50, NUP50, NUP50-DT, SIRAL2, CDPF1, ENSG00000289858, TTC38, GTSE1, GTSE1-DT, CERK, ZBED4, ALG12, CRELD2, PIM3,
TUBGCP6, ENSG00000288871, MAPK12, SBF1, NCAPH2, LMF2, SCO2, CHKB, CHKB-DT, ARSA, ENSG00000289244, CRBN, SETMAR, EDEM1, AC026202.2, AC026202.3, LMCD1, ENSG00000227110, OXTR, RAD18, THUMPD3, AC026191.1, SETD5, THUMPD3-AS1, BRPF1,
OGG1, RPUSD3, JAGN1, CRELD1, BRK1, VHL, TATDN2, ENSG00000272410, ENSG00000289763, ATG7, VGLL4, TSEN2, MKRN2, RAF1, ENSG00000290072, IQSEC1, LINC00620, WNT7A, CHCHD4, TMEM43, SLC6A6, NR2C2, FGD5-AS1, MRPS25, RBSN,
ENSG00000289750, CAPN7, COL6A4P1, HACL1, BTD, DPH3, OXNAD1, TBC1D5, LOC105376975, NR1D2, NKIRAS1, NGLY1, OXSM, CMC1, STT3B, ENSG00000288926, GPD1L, DYNC1LI1, GLB1, TMPPE, CRTAP, CLASP2, PDCD6IP, PDCD6IP-DT, MLH1,
EPM2AIP1, GOLGA4, ACAA1, XYLB, ACVR2B-AS1, EXOG, AC092053.2, CSRNP1, ENSG00000223797, RPL14, ZNF620, CTNNB1, ULK4, SS18L2, SEC22C, ENSG00000289558, NKTR, HIGD1A, ENSG00000280571, POMGNT2, SNRK, ABHD5, TCAIM, AC104187.1, ZNF445,
ZNF852, ENSG00000186448, ENSG00000233509, KIAA1143, KIF15, CDCP1, LARS2, SACM1L, ENSG00000230530, LZTFL1, AC099782.2, CCDC12, KIF9, KLHL18, PTPN23, PTPN23-DT, SCAP, ELP6, SMARCC1, DHX30, ZNF589, NME6, ENSG00000289043, PLXNB1, PFKFB4,
UQCRC1, NCKIPSD, IP6K2, PRKAR2A, PRKAR2A-AS1, DALRD3, IMPDH2, AC137630.3, QRICH1, ENSG00000290315, CCDC71, USP4, RHOA, TCTA, ENSG00000290318, DAG1, BSN, BSN-DT, IP6K1, RBM6, SEMA3B, MIR6872, IFRD2, HYAL3, NAA80,
RASSF1, RASSF1-AS1, ZMYND10, NPRL2, CYB561D2, ENSG00000272104, TMEM115, AC096920.1, CISH, MAPKAPK3, DOCK3, MIR4787, TEX264, LOC124906237, PARP3, RRP9, ABHD14B, ABHD14A-ACY1, ABHD14A, POC1A, ALAS1, TWF2-DT, TWF2, GLYCTK, PHF7,
BAP1, NISCH, UQCC5, GNL3, PBRM1, GLT8D1, SPCS1, NEK4, SFMBT1, ENSG00000280417, AC097015.1, DCP1A, ACTR8, WNT5A-AS1, TASOR, IL17RD, ARF4, ENSG00000272146, DENND6A, DENND6A-DT, RPP14, HTD2, PDHB, KCTD6, AC116036.2,
CFAP20DC, ENSG00000243295, FHIT, PSMD6, MAGI1, KBTBD8, AC020655.1, SUCLG2, SUCLG2-DT, TMF1, FOXP1, LOC124909396, SHQ1, PPP4R2, CHMP2B, MIR4795, CGGBP1, C3orf38, PROS1, ARL13B, NSUN3, DHFR2, ARL6, CPOX, DCBLD2,
AC091212.1, ENSG00000184220, TMEM45A, ADGRG7, TFG, SENP7, ENSG00000242759, DUBR, LINC01990, CD47, ABHD10, GCSAM, TBILA, SLC35A5, ATG3, GTPBP8, AC074044.1, SPICE1, ENSG00000285943, SIDT1, ATP6V1A, NAA50, QTRT2, CCDC191, TMEM39A,
COX17, GSK3B-DT, LRRC58, BTNL12P, NDUFB4, FAM162A, MIX23, WDR5B, ENSG00000242531, WDR5B-DT, KPNA1, LOC107984000, SLC49A4, PDIA5, SEC22A, ZNF148, ENSG00000289324, SNX4, OSBPL11, SLC41A3, SLC41A3-AS1, ZXDC, TXNRD3, PLXNA1, MIR6825,
TPRA1, MCM2, SEC61A1, GATA2, RPN1, ACAD9, ACAD9-DT, CNBP, LOC105374101, COPG1, ENSG00000206417, H1-10, MBD4, IFT122, ATP2C1, DNAJC13, CDV3, SRPRB, AC080128.2, RAB6B, RYK, ANAPC13, CEP63, ENSG00000288700, MSL2,
PCCB, STAG1, STAG1-DT, NCK1, NCK1-DT, ARMC8, COPB2, COPB2-DT, PXYLP1, RASA2, RNF7, ENSG00000285558, TFDP2, GK5, PLS1, TRPC1, AC072028.1, DIPK2A, PLSCR4, PLSCR1, GYG1, COMMD2, PFN2, ENSG00000289086, SERP1,
EIF2A, SELENOT, ENSG00000244265, SIAH2, ENSG00000289005, MED12L, MBNL1, MBNL1-AS1, RAP2B, AC117394.2, ENSG00000289885, PLCH1, AC104472.1, SLC33A1, ENSG00000284952, LOC105374174, TIPARP, LINC00886, LINC00881, ENSG00000289409, CCNL1, RNA5SP146, AC092944.1, RSRC1, MLF1,
MLF1-DT, IFT80, SMC4, TRIM59, TRIM59-IFT80, PPM1L, ENSG00000260572, MYNN, GPR160, PHC3, PRKCI, SKIL, EIF5A2, AC061708.1, PLD1, ZMAT3, PIK3CA, PIK3CA-DT, ZNF639, GNB4, RPL29P34, ACTL6A, USP13, DCUN1D1, MCCC1,
ABCC5, EIF2B5, ENSG00000272721, AP2M1, ABCF3, PSMD2, EIF4G1, POLR2H, MAGEF1, LOC107986163, VPS8, SENP2, ETV5, DNAJB11, TBCCD1, EIF4A2, AC112907.3, SNORD2, ENSG00000289971, ST6GAL1, OPA1, EEF1A1P23, ATP13A3, ENSG00000233058, ENSG00000231770,
ACAP2, PPP1R2, AC069213.1, TNK2, TFRC, DYNLT2B, TM4SF19-AS1, ENSG00000272741, UBXN7, FBXO45, WDR53, PIGX, CEP19, PAK2, DLG1, DLG1-AS1, RUBCN, FYTTD1, LRCH3, DRC9, LMLN, ATP5ME, MYL5, PCGF3, TMEM175,
GAK, DGKQ, IDUA, FGFRL1, CTBP1, CTBP1-DT, MAEA, UVSSA, FAM53A, SLBP, TACC3, TMEM129, LETM1, NSD2, NELFA, NICOL1, ASPNAT, POLN, HAUS3, ENSG00000290263, ZFYVE28, CFAP99, RNF4, TNIP2, HTT,
HTT-AS, RGS12, LRPAP1, LYAR, ZBTB49, EVC, MRFAP1, MRFAP1L2, LINC02482, MRFAP1L1, BLOC1S4, TBC1D14, TADA2B, CFAP184, GRPEL1, AFAP1, LOC389199, ABLIM2, ENSG00000290015, RAB28, BOD1L1, MIR5091, CPEB2, CPEB2-DT, ZBED11,
ENSG00000288606, TAPT1, TAPT1-AS1, QDPR, LAP3, MED28, MED28-DT, NCAPG, DCAF16, ENSG00000289201, DHX15, PI4K2B, SEPSECS, ENSG00000281501, SMIM20, RBPJ, STIM2, STIM2-AS1, WDR19, ENSG00000249207, SMIM14, SMIM14-DT, UBE2K, PDS5A, APBB2,
GUF1, GNPDA2, GABRB1, COMMD8, LOC107986277, NFXL1, NIPAL1, CNGA1, TEC, SLAIN2, OCIAD1, SGCB, FIP1L1, ENSG00000282278, CHIC2, ENSG00000287534, SRD5A3, ENSG00000288695, CLOCK, ENSG00000272969, CEP135, EXOC1-AS1, PAICS, PPAT, POLR2B,
NOA1, RUFY3, GRSF1, DCK, COX18, ANKRD17, ANKRD17-DT, RASSF6, G3BP2, USO1, NAAA, SCARB2, FAM47E, STBD1, ENSG00000289515, SEPTIN11, ENSG00000289586, CCNI, ENSG00000289496, CCNG2, CNOT6L, ENSG00000289379, BMP2K, BMP2K-DT, PAQR3,
ENSG00000249307, RASGEF1B, ENSG00000284516, HNRNPDL, SEC31A, THAP9, THAP9-AS1, LIN54, COQ2, HELQ, MRPS18C, ABRAXAS1, GPAT3, ARHGAP24, AFF1, C4orf36, KLHL8, HSD17B11, NUDT9, PPM1K, PPM1K-DT, TIGD2, PDLIM5, STPG2, RAP1GDS1,
ENSG00000214559, ENSG00000289532, EIF4E, AC019131.1, LAMTOR3, SLC39A8, NFKB1, MANBA, UBE2D3, ENSG00000246560, CISD2, SLC9B1, SLC9B2, PPA2, PAPSS1, CYP2U1, CYP2U1-AS1, HADH, LEF1-AS1, OSTC, SEC24B, SEC24B-AS1, MCUB, PLA2G12A, GAR1,
GAR1-DT, ZGRF1, LARP7, TRAM1L1, SNHG8, SNORA24, METTL14, METTL14-DT, SEC24D, USP53, ENSG00000178636, ARLN, PDE5A, MAD2L1, ENSG00000250938, ANXA5, EXOSC9, CCNA2, BLTP1, BBS12, ENSG00000224786, HSPA4L, PLK4, MFSD8, ABHD18,
PGRMC2, JADE1, NOCT, ELF2, ENSG00000288785, NDUFC1, NAA15, RAB33B, RAB33B-AS1, MAML3, SCOC, ENSG00000196951, CLGN, USP38, USP38-DT, SMARCA5, ANAPC10, ABCE1, ENSG00000285713, OTUD4, ENSG00000151611, PRMT9, LRBA, FHDC1, ENSG00000287642,
PLRG1, TMEM144, ETFDH, C4orf46, RAPGEF2, NAF1, MSMO1, CBR4, ENSG00000251445, ENSG00000198948, SAP30-DT, SAP30, LINC02268, FBXO8, CEP44, HPGD, ENSG00000251584, SPATA4, SPCS3, SPCS3-AS1, ENSG00000289149, NEIL3, WWC2, WWC2-AS2, CDKN2AIP,
ING2, ING2-DT, ENSG00000271538, CENPU, ACSL1, SLC25A4, LRP2BP, ANKRD37, SDHA, CCDC127, ENSG00000260774, ENSG00000286001, ENSG00000248925, PDCD6, PDCD6-AHRR, SLC9A3-OT1, ENSG00000225138, ENSG00000271119, ENSG00000291055, ENSG00000188002, SDHAP3, MRPL36, NDUFS6, ICE1, ICE1-DT,
NSUN2, SRD5A1, TENT4A, LINC02236, MTRR, FASTKD3, LINC02226, MIR4458HG, AC091965.1, CCT5, ATPSCKMT, CMBL, MARCHF6, MARCHF6-DT, ROPN1L, ENSG00000250600, DAP, DAP-DT, DNAH5, OTULIN, OTULIN-DT, ANKH, ENSG00000272057, C5orf22, PDZD2,
MTMR12, ZFR, TARS1, ENSG00000249572, AMACR, ENSG00000289791, RAI14, TTC23L, TTC23L-AS1, DNAJC21, SPEF2, SKP2, LMBRD2, NIPBL, NIPBL-DT, NUP155, OSMR, ENSG00000249740, TTC33, FBXO4, PRELID3BP5, PAIP1, PELO-AS1, MOCS2, MOCS2-DT,
MCIDAS, CCNO, CCNO-DT, PLPP1, GPBP1, ENSG00000289152, RAB3C, KIF2A, ENSG00000288643, IPO11, ADAMTS6, PPWD1, CENPK, TRIM23, TRAPPC13, SHLD3, ERBIN, ENSG00000269961, SREK1, AC025442.1, SLC30A5, CCNB1, AC010273.2, MRPS27, FCHO2,
ENSG00000272081, BTF3, ENSG00000272525, ANKRA2, UTP15, HEXB, ANKRD31, CERT1, POLK, POC5, F2RL1, ENSG00000289924, WDR41, TBCA, AP3B1, SCAMP1, SCAMP1-AS1, ARSB, JMY, ZFYVE16, ENSG00000289317, FAM151B, FAM151B-DT, ZCCHC9, CKMT2-AS1,
ATG10, RPS23, ENSG00000205464, COX7C, RASA1, CCNH, ENSG00000285190, TMEM161B, TMEM161B-DT, POLR3G, MBLAC2, LYSMD3, ARRDC3-AS1, ARRDC3, ARSK, SKIC3, RFESD, CAST, AC009126.1, LNPEP, RIOK2, AC008883.3, CHD1, LOC100289230, FAM174A,
FAM174A-DT, GIN1, PPIP5K2, MACIR, NUDT12, FBXL17, ENSG00000286503, MAN2A1, STARD4, STARD4-AS1, APC, SRP19, DCP2, YTHDC2, ATG12, AP3S1, TNFAIP8, HSD17B4, PRR16, PPIC, ENSG00000249996, CEP120, PRRC1, ISOC1, HINT1,
CDC42SE2, RAPGEF6, SLC22A4, SLC22A5, MIR3936HG, IRF1, RAD50, KIF3A, AFF4, AFF4-DT, ZCCHC10, ENSG00000287054, HSPA4, ENSG00000279691, AC113410.4, C5orf15, VDAC1, AC008608.2, SKP1, PPP2CA, MIR3661, ENSG00000270177, ENSG00000272772, CDKL3, JADE2,
SEC24A, SAR1B, C5orf24, TXNDC15, SMAD5, ENSG00000275646, HNRNPA0, FAM13B, ENSG00000246323, ENSG00000289267, HSPA9, SIL1, MATR3, PAIP2, UBE2D2, PURA, LOC124900193, PFDN1, ANKHD1, ANKHD1-DT, ANKHD1-EIF4EBP3, APBB3, SLC35A4, TMCO6, HARS2,
HARS1, ZMAT2, TAF7, ENSG00000288095, DIAPH1, ENSG00000228737, RELL2, HDAC3, PCDH1, RNF14, GNPDA1, SPRY4, LINC01844, YIPF5, KCTD16, PRELID2, ADRB2, AFAP1L1, GRPEL2, ENSG00000285736, PCYOX1L, ENSG00000253618, CSNK1A1, PPARGC1B, HMGXB3,
TIGD6, CD74, DCTN4, TNIP1, ENSG00000289970, ATOX1, G3BP1, LOC100652758, LARP1, CNOT8, FAXDC2, MRPL22, HAVCR2, MED7, THG1L, LSM11, RNF145, AC134043.2, UBLCP1, ENSG00000288764, CCNJL, ZBED8, SLU7, GABRB2, HMMR,
NUDCD2, SPDL1, NPM1, MIR3912, FBXW11, ENSG00000288799, DUSP1, LOC105377730, RPL26L1, RPL26L1-AS1, STC2, SFXN1, NOP16, HIGD2A, FAF2, RNF44, GPRIN1, TSPAN17, UIMC1, NSD1, MXD3, PDLIM7, DDX41, FAM193B, ENSG00000272459,
TMED9, B4GALT7, RMND5B, HNRNPAB, ENSG00000289390, PHYKPL, CLK4, ZNF879, RUFY1, HNRNPH1, CANX, HMGB3P22, MGAT4B, SQSTM1, MRNIP, MRNIP-DT, RNF130, MAPK9, MAPK9-DT, MGAT1, ENSG00000280161, LINC01962, ENSG00000250222, AC008443.4, MIR4638,
ENSG00000233937, TRIM52, ENSG00000248275, DUSP22, ENSG00000287265, EXOC2, ENSG00000271727, LINC01600, LINC02521, WRNIP1, LINC01011, NQO2-AS1, NQO2, RIPK1, BPHL, TUBB2A, PSMG4, AL138831.2, ENSG00000288904, PRP4K, AL138831.1, ECI2, ECI2-DT, AL136309.4, RPP40,
LYRM4-AS1, FARS2, LYRM4, SSR1, SNRNP48, TXNDC5, BLOC1S5, BLOC1S5-TXNDC5, SLC35B3, ENSG00000285219, TFAP2A, TMEM14C, TMEM14B, TMEM14B-DT, ENSG00000272162, TMEM170B, EDN1, ENSG00000145979, ENSG00000289257, GFOD1, SIRT5, NOL7, ENSG00000261071, JARID2, JARID2-AS1,
DTNBP1, GMPR, TPMT, KDM1B, DEK, LNC-LBCS, CDKAL1, MRS2, ALDH5A1, KIAA0319, TDP2, ACOT13, C6orf62, LINC02828, ENSG00000288851, GMNN, CMAHP, H4C1, H1-2, H1-4, ENSG00000291338, H2BC8, H2AC8, BTN3A1, HMGN4,
ZNF322, ZNF391, H2AC15, ZNF165, AL121944.1, ZSCAN31, ENSG00000289467, ENSG00000290051, UQCC2, HMGA1, ENSG00000288879, NUDT3, RPS10, RPS10-NUDT3, PACSIN1, ILRUN, ILRUN-AS1, BLTP3A, ANKS1A, DEF6, RPL10A, TEAD3, FKBP5, SRPK1, BRPF3,
ENSG00000246982, KCTD20, PXT1, STK38, SRSF3, C6orf89, MTCH1, TBC1D22B, TMEM217, TMEM217B, RNF8, CMTR1, CCDC167, ZFAND3, ZFAND3-DT, BTBD9, SAYSD1, KCNK5, KIF6, MOCS1, TUBBP9, NFYA, OARD1, FOXP4, FOXP4-AS1,
TFEB, ENSG00000124593, FRS3, PRICKLE4, TOMM6, BYSL, MED20, ENSG00000288721, CCND3, TAF8, RPL7L1, CNPY3, ENSG00000287825, PEX6, PPP2R5D, PPP2R5D-DT, KLHDC3, MEA1, RRP36, PTK7, CUL9, ZNF318, ENSG00000287055, ABCC10, POLR1C,
LRRC73, YIPF3, XPO5, POLH, ENSG00000231881, TMEM63B, MRPL14, SLC29A1, SLC35B2, DRC5, CDC5L, SUPT3H, EFHC1, PAQR8, TRAM2, TRAM2-AS1, TMEM14A, FBXO9, LOC128031835, ELOVL5, AL034374.1, GCLC, LRRC1-DT, DST, ENSG00000231441,
RAB23, PRIM2, PHF3, ADGRB3, ENSG00000230910, LOC127898563, LMBRD1, FAM135A, FAM135A-AS1, SDHAF4, SMAP1, EEF1A1, SLC17A5, COX7A2, CDC50A, TMEM30A-DT, IRAK1BP1, HMGN3, HMGN3-AS1, BCKDHB, TENT5A, UBE3D, PGM3, RWDD2A, CYB5R4
